Organism: Macaca mulatta
Source: Gene Ontology annotations
Aspect: biological process
Evidence codes: IEA electronic annotation

Genes annotated directly (1):
- ZC3H10 (zinc finger CCCH-type containing 10): involved in, IEA

Further genes annotated to more specific terms (2):
- LIN28B (lin-28 homolog B)
- STAT3 (signal transducer and activator of transcription 3)

GO term: negative regulation of miRNA processing
Any process that stops, prevents or reduces the frequency, rate or extent of microRNA processing.
Identifier: GO:1903799
Synonyms: down regulation of gene silencing by miRNA, production of miRNAs; down regulation of microRNA-mediated gene silencing, production of microRNAs; down regulation of miRNA processing; down regulation of miRNA-mediated gene silencing, production of miRNAs; down regulation of production of microRNAs involved in gene silencing by microRNA; down regulation of production of miRNAs involved in gene silencing by miRNA
Parent terms: is a negative regulation of gene expression; is a negative regulation of miRNA-mediated gene silencing; is a regulation of miRNA processing
Regulates: negatively regulates miRNA processing
Child terms with annotated genes: negative regulation of pre-miRNA processing (1); negative regulation of primary miRNA processing (2)
